Organism: Homo sapiens
Source: TFLink, small- and large-scale evidence (part 4 of 4)

Targets, continued:
RHEB, SERPINA5, EN1, PPP1R12C, OR2T4, SLC24A1, MLF1, ZNF19, MMP23B, SMIM15, ACO2, ATL2, DLEC1, DHCR7, CD46, GBX1, FLRT3, EIF2B2, SNX32, PCDHGA7, ANGPTL6, ABHD5, ADGRF1, FLOT1, CHMP2B,
WDR47, SEC11A, FDX2, PRKG2, CNDP1, C1orf146, MSTO1, RCC1, RAD9A, ZNF573, NXT2, SMYD4, DYSF, HERC1, MINDY2, PAIP2B, PPP1R3E, SDHB, VPS16, RAB10, TDRD7, SRCAP, CAPN7, ATP6V1B2, CYP4X1,
ZNF726, PRR22, ADCK1, ZBTB9, PEX13, DAGLA, IGLV4-69, GAS2L3, OSTM1, LGALS1, SERPINI1, CSAD, MFSD11, METTL22, ESRP2, RCHY1, TMOD2, MSRA, NCALD, MTA2, UBE2D1, NLGN2, MAP1LC3A, APLP1, GTF2H5,
NDUFB5, ACTR3B, SMC2, PDGFA, TCP11, SLC2A3, PEX39, DELE1, DYNLT4, NFIA, C15orf61, ASPH, ANAPC1, NFKBIA, PYY, MMUT, L3MBTL2, BBS9, PAK4, ZNF57, HEYL, CC2D2A, STRADA, GRB7, NMD3,
CFAP74, AJUBA, KLLN, ODAD4, BAZ1B, GAS6, LRRC2, KIAA0408, KDM4B, PCDHGC3, ESYT3, PPIA, ZMYND8, CAT, TNK1, WDR24, MLN, TBL2, SNRNP27, MMP24OS, CRY2, SMARCC1, ZNF497, CENPU, MED6,
ZNF302, ITGA9, PLCXD2, GATM, POMGNT1, SLC5A2, MAP3K14, TMEM92, NINJ2, POLR1C, C19orf47, ZNF354B, EFR3B, MINPP1, SPIN3, PLXND1, NDE1, PTBP3, TLE6, NR5A2, GPRC5C, TUSC2, NDUFA6, ACOD1, SH3GL3,
SHLD3, LILRA2, POLR3C, PES1, TP53INP1, NALCN, TTI1, KCNH2, MAPDA, CNN1, YTHDF1, GGA3, ASCC1, MTAP, RAD51C, HNMT, APOBEC3D, SLC67A1-AS, GID4, MITF, DDX46, CNNM2, PRKAG2, ELOVL1, SEMA3B,
ADM, ITGB5, GALNT4, PAPOLG, TEDC1, DSTYK, PHF20, RBM7, EDRF1, LCNL1, TMEM167A, FAM111A, SEMA7A, ZNF69, ACBD5, NR6A1, PPP2R3C, WIPI2, DNAL1, CDC5L, TMED2, AMN, SFI1, ACTN4, IGLV3-21,
RAD54L, SPPL3, RBBP9, UFM1, AQR, FUNDC2, ENOPH1, TRIM65, TMEM14B, CDV3, HMGCL, TBC1D12, ZFAND2A, JAGN1, ALCAM, KCNC3, TSLIG2, TMEM161B, TMED10, VAMP4, TAF13, ALDH3B1, TNFAIP1, WDR91, FCRL1,
SPIN1, H6PD, CCNK, VPS26B, COX7A2, VBP1, FRS2, AGBL2, BLK, ACADVL, STON2, SPDYC, ENAH, ZBTB7B, HCN2, ZNF574, C17orf100, CREB3L3, TAS2R60, SNX1, TTBK2, ACLY, TPRKB, AAMDC, TAF1A,
FBXW9, CBFA2T3, MRPS5, TLK2, CFAP36, NBAS, ITFG2, CSNK1A1, COX5A, SCG5, ANO1, SNX15, MED25, RPL7A, TAF11, LATS1, EIF2B5, MRPS11, SMIM29, DDX56, CSPG5, CD274, TMEM183A, HDAC9, MAP3K2,
KHNYN, SPEN, CD151, LOC402624, ZBTB38, GNA13, USP27X, ALDH16A1, VPS13C, PAICS, ZNF514, AVPI1, SHTN1, MATCAP2, SH3BGRL3, PARK7, PML, STAT6, NACC1, B2M, ZNF292, QPCTL, PCDHGA11, ESX1, NCKAP1L,
PRKRA, SOX30, EIF3M, TTLL2, PSMA3, LPCAT3, PRNP, BKGD, MRPL49, THAP11, ZNF331, ZNF8, TUBE1, HTD2, ADSS1, P2RX4, ATP2B3, RNF212, VAC14, SCCPDH, SMYD2, CRLF3, MAJIN, TMEM87B, TXNRD2,
TMEM87A, GALNT7, SLC31A2, KAT7, ZNF846, MATR3, PROKR1, HPS4, MLH1, SMAD3, COL4A6, TMEM187, HYAL1, TPR, EXOSC9, NT5M, TSHR, TAF7, FIMP1, MAPK1IP1L, ZNF350, AUTS2, MYSM1, EPB41L4B, GDF15,
SNX31, ITGA7, KCTD3, MFAP3, TCTN1, DPH5, CHDH, RALGDS, DNMT1, ZFAND1, TCF4, IL7R, RASAL2, UBXN8, NSUN4, YJU2B, PRDM2, RPL8, FBXL15, BSND, PIN1, OTUD4, CMTM8, HTR3E, SNAPC3,
SSRP1, MGA, SRP72, NDUFAF7, SNRPB, OTUD3, RC3H2, STX5, EIF4H, NUDT15, MED14, HIGD2A, MAU2, ZNF177, LYSMD1, LARP1, AKAP3, PYCR3, RBM6, SACK1G, TIAM2, SOHLH2, ARIH2, WDR82, BRIP1,
HEXA, TIMELESS, ZNF506, CDK5R1, ERCC4, NRN1L, TESK1, TIPIN, ZNF224, H2BC14, RAD9B, PDZD8, SMC1B, RNF126, POPDC3, GALNT1, HOXD13, TLE1, LAT, SCAF4, KIF20A, TRAF6, BCL2, FAU, NPHP4,
ARL14EPL, SLC9A6, CLPB, SUMO2, TYW1B, LONP2, ST8SIA6, TAF6L, ISOC2, COX18, SLC41A3, DLAT, RFC5, HPDL, DNAAF11, AGA, TMTC3, PABPC1, ZNF629, RSRP1, KRTAP10-11, SPRTN, ECE1, ABCC5, ABITRAM,
EEF1AKMT3, HOXD8, RBM42, MAZ, ZNF667, PRDM11, FAM199X, GLOD4, PER2, FUCA1, DLGAP5, SLC37A2, ARRDC4, PCDH12, NUDT8, THUMPD1, GTF2H2C, JARID2, ANAPC2, KNCN, PDE12, FANCD2, TRMT1, SAT1, PEX26,
NIF3L1, STRA6, ZNF175, ERGIC2, FAM229B, ACIN1, STK16, COPS3, RNF168, MEX3B, NVL, VDAC2, AGBL5, TRIM41, TMEM165, EDC3, YWHAG, CHST14, MED11, ZNF141, C12orf60, ANAPC15, LINGO1, THOC1, IRAK1BP1,
GEMIN8, PPM1A, C8orf48, SEPTIN7, MGAT5, HPF1, FZD8, LHX9, UQCC2, HIRIP3, LDLRAP1, TARDBP, AREL1, ZNF786, TMPRSS5, NLRC5, ANAPC10, SCMH1, METTL25, SEC61B, MBD6, HAPLN1, SH3BP1, ZNF703, TMEM200B,
NINL, MAST1, NUMBL, GTF3C6, RPL3L, BSCL2, JMJD6, GOLGA3, TRBV6-2, VMA21, RREB1, AUH, AASS, KIF1B, AP3S1, BCL7C, DEPDC5, TMEM145, RGS14, DGKI, TP53I13, MYL10, PDS5B, RCSD1, RAB21,
C1R, TMEM132A, TNFAIP3, MRS2, DLGAP4, ZNF626, CACFD1, POLR1H, SYTL4, FOXH1, REXO2, ZNF595, POLR2K, EVI5, CYP24A1, RPL26L1, DENND2B, GALNTL6, LSMEM1, NIP7, ZNF764, PARP10, ZNF562, SMPDL3A, PTN,
COG6, PITPNB, SLC25A46, TRIB1, ZBTB33, LY6K, NDUFC2-KCTD14, IGF1R, ECI2, RMND5B, CERS2, TBR1, WASHC5, CLIP1, LYPD5, CORO2A, YRDC, HSF4, SLF1, TSC22D2, HPSE2, G2E3, RIC1, RTF1, MCM4,
EOLA2, CHGB, GCM2, SMNDC1, TYMS, ALKBH8, ERAS, NASP, DYNLT2B, TTPAL, MIR1915HG, MREG, DDX19A, GSTCD, ABHD11, UBE2S, STAU1, ATAD3A, HMBOX1, SMG8, SNRNP25, SSBP1, PPFIA1, TMEM179B, UBAC2,
HNRNPUL2-BSCL2, ZBTB48, RIMOC1, ABHD14A-ACY1, C2orf76, SKI, SGO1, SMIM13, DTNBP1, FOXP4, PAIP2, CYP4F11, RAD51, ZNF266, ZNF775, ZDHHC16, H2BC1, IGLC7, RTN4R, ADAP2, SLC25A43, GZF1, POLR3D, FSBP, CPNE8,
SYNC, ZNF92, AFDN, DENND6B, EPB41L5, RND2, GRAMD2A, ARIH1, BBS1, CXCR6, C4orf54, NAA38, C6orf136, CC2D1B, TLR1, IQCB1, CCDC116, IGLV3-19, SYTL2, ZNF615, KCNQ4, LPP, LSM7, GSS, GEMIN4,
TNC, PPP1R14C, SMARCAL1, CHTF18, CFAP107, POC1B, ARHGEF6, PHOSPHO2, DTD1, TMEM178A, ZNF322, SLC2A6, SAMM50, NFE2L3, LYPD6B, SLC39A11, CDK17, NLGN1, ZNF670-ZNF695, SRRD, SPEG, TMEFF2, ZNF321P, ZNF625, ZNF782,
ADAMTSL4, SSR4, TMEM72, FBF1, TLX3, RNF123, MAK, PPIE, SMIM19, CCAR2, EDNRB, LUC7L2, HMOX2, STAB1, RUNX1, IGLV4-60, MIEF2, ATP1B1, CPD, TMEM116, TUSC1, TTLL10, CD59, CLDN16, ACP1,
UGT8, KLHL22, DNTTIP2, NME9, EMC8, CPTP, RNF6, CDK6, CHRM1, PGAP1, ATMIN, ANPEP, TRIM38, ZYX, NAA80, HDGF, TMED7, WBP11, NABP1, DEFA6, RDM1, CFTR, SP2, ZNF248, LPXN,
ZNF200, ZSCAN25, PIK3R3, CDKL5, EMC1, PROX1, ZNF609, SLC1A5, ACTR1B, MTX3, SHARPIN, SULT1C2, IQGAP2, AURKB, UVRAG, FLCN, PIP5K1A, ZFP62, PTGES3, ZNF143, SLC26A4, CDCA8, GNB1L, KIR2DL4, ABHD14A,
MRPS14, RPS15A, REXO5, ALAD, NOX5, CNKSR1, ORAI3, IFI35, ARID3B, SCAPER, IGLJ1, FBXL8, SLC9A8, SLC35B3, CLCN5, TESK2, TES, ZNF891, KRT80, DNM3, PDE3B, KDELR3, ZIK1, MCL1, PSMD10,
DNAJB14, USH1G, RFX4, CBR1, EIF1AD, C1GALT1C1L, RALA, ZNF428, MYO10, POLR2C, GNGT2, SLC25A31, ZFC3H1, ZNF517, LAMTOR4, TAOK1, SCAMP1, CA4, BAIAP2L1, ZNF589, SLC7A11, KITLG, GPHN, LUC7L3, PPWD1,
UTS2B, RAP2A, ZNF550, XPO1, PSMD3, TMEM63B, SLC30A7, PRMT3, HDAC11, EXT2, NCAPD2, ZBTB46, CNKSR3, LHB, SCG3, ACTB, PSMC4, NSMAF, SNX11, MAGEA12, ATRX, PRKCG, ANKRD34A, DYNC2LI1, PMP22,
HID1, H3C1, USP3, METTL2A, HAUS4, AIFM3, PALM, GUCY1A2, FBXW5, SLC10A1, PISD, TLCD3B, SNRPB2, CHD1, TNIP2, PDE1C, SLC29A2, KCNQ5, PPM1M, KDM4D, FARS2, RPL24, FBH1, ANLN, EVC,
TRIM71, TSLIG3A, TMEM128, EPN1, SLC39A7, MAD2L2, SACK1A, CCDC59, NUCLEOLIN, ITGB1, CRTC2, REC8, FOXK2, F2RL1, SNAI1, TRADD, SLC6A12, TM4SF19, TTYH1, SUV39H1, LHPP, SMAD4, C2orf42, ACSL4, TBL1XR1,
CEBPA, VPS37D, FHOD1, CGA, MAEL, AP3B1, FDPS, MAP4K1, TCAIM, PGAM1, NUFIP1, RWDD3, CCDC102B, GTF2A1, FGF9, PSCA, ZZEF1, PKMYT1, FANCI, KIF26A, CEP85, TUFM, PSRC1, CSTF2T, AIDA,
LBR, PGGHG, TEF, HNRNPU, FYCO1, TONSL, ABCA6, TIPE1, ARFGAP3, ZNF98, AHNAK, RITA1, CTCFL, CIART, ZNF677, PNPLA7, GTF2H4, TAF2, TMEM39B, MEAF6, TRIQK, ZNF579, CUL4B, PTPN11, TBC1D28,
SETX, KCNS3, RADX, EBPL, DNAJB12, KLF7, CFAP184, SLFN12L, CEP55, AP2A2, TMEM102, H3-3A, PRR14, FAM153A, SMIM5, TACC2, GLCCI1, INTS8, PIWIL1, ACCS, PIGC, CCNT2, SAMD12, FANCC, PURA,
TAC1, MED13, ADAMTS1, DPM3, RAB33B, PPOX, PRKAG1, ITGB3BP, MPI, ZNF397, IFT70A, IQCC, LY75, STK36, TBX20, ATG3, RNFT2, SERHL2, EIF4G2, NDUFV1, XPNPEP3, RDH10, SLC2A1, NPC1, SDF2L1,
ARL2, PNP, TAGLN3, TMEM51, RPL23A, BRF1, TSC22D4, CXCL2, SMAD2, OTUD7B, BRIX1, BACE1, PCMT1, ADIRF, MPZ, RO60, ERP44, SPTY2D1, RPS6KC1, ACER2, SGSM1, DHODH, IKZF2, CTTN, SLC9B2,
PROCA1, ZMYM2, PLAUR, CRYBA4, CCSAP, MGP, CFAP96, ZNF184, MGAT5B, ATG12, FEM1A, POGZ, ANKRD49, PIMREG, NAV2, VAMP8, ELF2, CSMD1, ABRACL, ZNF333, GBA1, MS4A13, RAB6A, ARHGEF16, MBTPS1,
EPHB3, ZNF565, NKX6-3, PIANP, TOR1AIP2, LSM2, ZNF512, SH2B3, SLC43A2, BDNF, ZZZ3, RGMB, ZNF169, FLYWCH1, KRTAP5-5, TGFB2, GNPTG, COMMD4, PRRX2, RNF144A, SRRM3, RFK, RPS28, FAM32A, C1orf35,
SLC18B1, DUSP10, RAB2B, MED12, RPL29, RRP15, HGS, COG1, RCC2, COPZ1, ATP6V0A4, TPRA1, KIAA0586, TTC31, BSG, MRC2, SUPT7L, EZR, MICOS13, GGPS1, NTRK1, DCBLD2, GLG1, ZNF263, EIF2B4,
POLE2, GPS2, MECOM, PPP4R4, PLS1, DYNLT2, CCDC97, TOR3A, UBE3D, WT1, MKX, ILDR1, VPS53, PAPSS2, COPS8, TFAP2A, EHHADH, ATG9A, NHSL2, WDHD1, ATP13A1, VWCE, SAP30, HK2, RAD17,
PTPMT1, ZNF709, DCTD, OGDHL, HBP1, CAND1, IQANK1, EFCAB14, KMT2A, MATCAP1, POLG2, FABP6, ERP29, UFD1, AGMO, HMGA2, RNF34, BIRC5, NOP53, PRAF2, GEMIN7, NIM1K, ZNF628, EXOSC5, MTR,
DSP, RPS29, CR2, PDE4D, UBQLN4, HEBP2, GATA6, RNF227, WASF2, ERMAP, MAIP1, PROSER1, MED22, PRMT5, MEGF9, SLC43A1, PPIG, NUDT3, RGS5, CYSTM1, FOXB2, FANCA, NECTIN3, ATG4A, PRPF40B,
RPS6, MOV10, URB2, TIGD4, MRPL52, SNIP1, FBXW7, EN2, JADE1, NCOA2, SMARCD3, GPR137, CCT3, TMEM42, RMND1, LRRIQ1, TLL1, MMRN2, DIAPH2, GNAI1, RPL22L1, KRTAP12-3, MRPL19, FOXM1, MCRS1,
PBK, STYXL1, TTC5, CARD8, FAS, TMPRSS4, WBP2, C9orf85, YWHAQ, HYKK, LCORL, CHMP3, CEBPZ, SNX14, TRAPPC6A, CYP27A1, VASP, GRB2, PSORS1C1, APLP2, ID2, PAQR9, HJV, ZCCHC24, THAP7,
TSHZ2, ELOB, TMEM185B, ZNF354A, CINP, PEAK1, CTNND1, ZDHHC17, PER3, EXD1, GNB4, LIG3, FASTKD4, KMT2B, PCMTD2, NDUFAF4, BCAR1, INHBA, SBNO1, FAM114A2, UGGT2, CLK2, TENT5C, SMARCA2, TRIM16,
AGO2, FBXL18, DLG4, KLC1, INO80, ZNF311, HS1BP3, TLNRD1, ATL3, CYP19A1, NR1H2, CLASP2, KIF17, ANKIB1, FIBP, PHF23, PCBD2, MYL11, BNIP3L, ELL3, SMIM20, DDIT4, C20orf96, SBF2, POU2F3,
USP53, DONSON, ALOX5, EMC4, MFAP2, CASS4, PTP4A3, BTRC, ACTRT3, LOC400499, PGBD1, WDR6, BDP1, TSLIG1, TMEM170B, ACTMAP, MAPKAP1, GPAM, MOCS3, SIRT3, ARPC2, RPL39L, SNRPD1, IQCE, DHX33,
IL6, QTMAN, ZNF771, XYLB, VGLL3, CCDC25, SF3A3, CEP170, SMIM7, TEX12, HOMER3, POGLUT1, CCDC106, ORC1, HLA-DMA, KATNBL1, ASPHD2, KRTAP10-7, TRAPPC14, KREMEN1, COL20A1, RFXAP, AKAP12, PIGU, ZRANB3,
PCDHGA3, RACGAP1, DDX17, FBXO4, THNSL2, PPFIA3, ADHFE1, ACTRT2, HOXB6, CALB1, BCL6B, DOCK9, PAM16, ZBTB3, EFNB1, PUS1, ECH1, PIGG, ZNF500, CENPF, PRRT2, MTHFS, CDK9, WDR54, RRS1,
NKAIN4, PUS7L, MOB1B, SEPHS2, ADCY7, DUS3L, PFAS, CALD1, INTS15, LMAN2, SNRPE, LACTB, KNOP1, ZFP91, CYP2R1, KIF6, SORBS2, TRMT112, CBLC, SNAP91, BLZF1, GNA12, FBXO48, CORO1C, USP34,
ARHGEF10L, HNRNPH3, IL17RA, PDGFRB, EFR3A, CLPTM1L, CSF2, PTTG1, ARMC6, FXYD3, SRSF8, KAT6B, GUCD1, ZNF736, ATXN7, H2AC6, KBTBD2, SLC30A10, FGFBP3, NAA15, SLC35D1, PPM1E, NR2F1, SLAMF7, METRN,
CEP89, NT5DC1, UTP25, INO80B-WBP1, ADCY9, COL9A2, CNEP1R1, CHD5, PABPC1L, ESRRA, FCRLA, KLHL6, RBM27, PRKCZ, ZNF555, ATP6AP1L, TNFSF11, ERBIN, DAP, SURF4, PSMB5, PTBP2, NIPAL1, KLK12, PLCD1,
IRF2BP1, PPP2R5A, PNPLA8, DISP3, PROP1, TEX11, DYM, SMARCE1, LSS, ZNF560, TSTD3P, AVPR2, PPP1R37, TRIP12, TUT7, MOB3C, ABCA2, SCGN, NUDT12, PRPF6, AKTIP, TMEM260, CAPN15, TMPRSS7, NDUFAF6,
AHCYL1, SRPK2, AKAP8L, GDPD1, CPVL, TUBA1B, DMGDH, ZNRF4, UBE2D2, ESD, UBE2K, HNRNPA0, RPS27, BEND6, ARPC4-TTLL3, PSPH, DCTN1, MELK, DOCK2, HSD17B4, ACSF2, ZFYVE28, TBPL1, MICOS10, PIP4P2,
UBE2H, WWP1, EFCAB13, RNF10, IFT88, COL27A1, NANOS1, CPPED1, THOC5, CUTA, PMM2, PHB2, SMARCD2, COL16A1, HMGXB3, TEX2, CHI3L2, TOGARAM2, TMX2, HESX1, PPP1R2, COX20, DOHH, BAG4, LRRC28,
COG8, LCMT2, QARS1, RIOX1, EGR2, ATP6V0A2, HTRA2, ARHGAP23, TNFRSF18, CGRRF1, NR2E1, RUSC2, GADD45A, BATF3, KRABD2, NOPCHAP1, CMIP, RTN4, MGST3, PIGW, SH3BP5, AGGF1, ERG, PINK1, TSPYL4,
CEP128, ZHX2, FAM76B, EMG1, MTMR8, FOXD2, SNAP25, BRCA1, PTGFRN, HNRNPM, PRDM8, XPA, SHD, DCAF10, TPGS2, HOXC5, TMEM65, C8orf33, AZI2, WDR19, PRRC2A, HARBI1, ADAMTS17, LETM1, NCDN,
HMMR, ABCB4, TM7SF3, CDKN2D, ALG2, AP1AR, NFYA, LYRM4, CIPC, CIP2A, RFX2, HJURP, CYREN, SERPINB1, FA2H, WDR48, RAF1, ATP6V1G1, PEX12, ZNF670, FADD, RSBN1, TMA16, NKX1-2, CRTC3,
ACOX2, UNC13D, ACP3, AP4E1, ALDH4A1, HSPA2, RAB3D, PIWIL4, TARM1, MRPL21, NPAT, MDH1, PDCD5, PEAR1, PSMA8, INMT, PRKCI, C11orf97, ZNF791, LGR6, KIAA0825, BCAP31, SLC60A1, ZDHHC8, SERPINE1,
RPS8, PHC2, CFAP43, USF1, PLAU, ANKLE2, TCF7L2, VARS1, FAAP100, MIS18A, USP45, CRB3, CDCA7L, PDE7A, CH25H, SPATA20, TDRD3, STOML1, CYB5R5, CITED4, DNAJC2, GRM2, ZNF512B, KCTD7, HAUS8,
CRACD, CCNL2, PCBP1, NR4A3, RPS3, DAB1, RBAK-RBAKDN, PAOX, SNRPG, HPCA, LLPH, FSCN1, CCDC146, POC5, LRRFIP2, BICRA, NARS2, RIC8A, CALM1, PPP2R5C, NDUFAF5, BBS5, XPNPEP1, PANX1, MYLIP,
UBTD1, REXO4, NUP42, PENK, ANKRD36, FCN1, PNN, HIBCH, ZNF765, PAFAH1B1, PCNP, BET1, PPTC7, NDUFAF1, CDC27, SMG9, SMO, ELOVL5, DMTF1, CDC42EP4, MAPKAPK3, STX12, SEZ6L2, PDZD7, TSPAN4,
SLCO4A1, PFKFB4, ARAP3, CHP1, RPS6KB1, NDC1, SRRM2, ZNF490, PYGM, RBM12, IL7, HCFC1R1, ACVR1C, MICU1, ANKRD29, TAF3, MYO1C, PRC1, EFTUD2, NSMCE2, GTPBP6, SEC23B, ZBTB37, EEIG1, SEMA4B,
RNF125, FAHD2A, DHRS2, ZBTB4, SCFD2, PRR3, CEP126, INTS14, SIDT2, SEC24C, LEO1, VCL, GM2A, SPAG4, POLR2A, DCLRE1B, UQCRB, EPHA4, USP4, TOMM7, P2RX6, APOBEC3C, CCNF, TGDS, MAN2B1,
NRN1, CFAP69, CCT8, PAGE1, REX1BD, CEBPZOS, LPGAT1, PIK3R4, CREB5, PCGF6, RSPRY1, PSMA6, EPM2AIP1, LY6G5C, KIF5C, GPSM2, PAFAH1B2, PARVA, FHIP1A, ZNF548, SSTR5, HDGFL2, SEMA4F, BAX, CCDC85B,
CSRNP1, TICAM2, MECR, PYGB, ARHGEF25, TLN2, CISH, TMC8, ANAPC5, GNS, HTR7, TUBB1, RNF8, EIF3D, TTLL11, BHLHE41, ARMC5, PRAME, CLDN4, COL6A1, DYRK2, CRTC1, PTCD1, TEX10, PGAM2,
ZNF117, VPS37A, MRPL51, PAX3, SMC4, PUS10, USP46, RNF167, CARD14, CNOT6, GPR21, PXDN, RHPN2, GK, CHCHD6, CDK10, LRFN2, CDK19, UVSSA, TAL1, CDC40, WWC1, ZNF74, ST13, LEMD2,
NEURL3, TBC1D4, SPEF2, PDGFB, MDM4, HRH1, FBXO34, FGF22, BHLHE40, CCT5, TECPR1, DNAJC17, PAIP1, NEK4, APBA1, TRBV28, SLC60A2, ZDHHC14, ZNF229, FAM151B, DDRGK1, SCARF2, BMP6, RBM43, PGCKA1,
BCDIN3D, RBM5, ZNF513, CYGB, ITGA6, CEP131, EIF2S3, ZBTB26, PLAC9, SSB, TSC2, GTF2H3, POLR2H, BTNL9, ACY3, RANBP1, RETSAT, GLT8D2, ECHDC3, GALM, EVX2, HNRNPL, TCF25, BTF3, REDIC1,
BIVM, RUNDC1, MPC1, RAPGEF1, TTC4, RAB11FIP2, VPS11, SLBP, ADH6, PPFIA4, SYP, EZH1, CFAP251, PTDSS2, AKAP17A, ARRDC2, STAG1, PLEKHA5, SNX10, AGBL3, YIPF3, LCLAT1, RFC3, ZNF467, PLPP1,
METTL5, FEN1, SLC40A1, SMOX, RBM25, SMIM14, NELFE, FAM168A, OSBPL2, HECTD1, ANKRD17, CENPO, SLC9D1, DPF1, RHOBTB3, ARF6, CTBP1, QNG1, THEM6, GGT7, CCDC137, VCF2, RAB34, SDSL, SEC24D,
CPNE2, MYH3, TFG, DNAJB9, HMGN3, WIPF1, DDX23, SGMS2, DDX51, TMEM243, H2AC12, ZNF134, PRMT9, NECAP1, NETO2, TRIM26, AP2M1, ROBO3, POMP, HTT, ATP5PD, SOCS5, NFE2L2, SLC25A53, TRAJ6,
C1orf159, TSR3, URB1, RPL26, PGPEP1, CCRL2, ALG10, ZMYM5, KBTBD11, NLRP14, ADAP1, APMAP, CD82, MLEC, STIP1, GNG2, ITGAV, PCBP2, THBS2, SALL4, EEF1B2, MVD, STOM, ANP32B, KIAA0232,
C6orf118, MED19, PFKFB2, MINK1, SMIM32, PLPP6, ID4, SHQ1, TRIM23, SFTA2, KBTBD4, ZFP36L2, AAGAB, PROM1, MIB1, SIRT7, CIAO2B, KCNK2, POLE3, RPL17, TMEM209, NOL10, KDM4A, ZNF706, SNX7,
SCYL3, ETFA, PIWIL2, PRPF38A, SEC63, ADARB2, FAM111B, CITED2, ALDH1B1, HACE1, HEXIM2, NPIPB2, BPGM, PTOV1, FITM2, METTL2B, PAX9, AGAP3, INTS10, FOSL2, EDEM2, CASP2, GVQW3, KPNA1, MED30,
SLC4A1AP, HIPK3, ZNF503, STOX1, HMX2, BCAT2, ANKRD13C-DT, NUBP2, SEPSECS, NUP210, ZNF398, ZNF195, XRN2, DBF4B, CYCS, HSPH1, HEMK2, EEF2, MFAP3L, BAZ2B, PKD1, LRRC4C, DNAH9, UROS, TUFT1,
RARS2, CSRP2, PCBP3, TGFBR3, SEMA6C, RIPK2, JUND, PPA2, CCHCR1, SETD5, KMT5C, SH2D6, TPRN, TOP3B, USO1, TRPV3, STPG2, UPF1, VRK1, SNX29, TLCD1, OSBPL9, P2RX5, MRPS31, ZNF285,
EHMT1, GPD2, KLF11, LAPTM5, TAOK2, BROX, RAD51B, SLC25A4, PRELID3B, IGLJ5, CCDC14, ISG20, PRR23A, NLE1, SH2B2, GGN, FAAP24, WDR45, DNAAF19, BTBD3, SEC24B, PIK3R1, CAPG, RIBC2, ENTPD4,
PODNL1, M6PR, FBXO7, ALDH1L2, MXD1, PPIL1, PRSS38, CHD6, SYT10, PIK3CB, SWI5, ZNF766, SMARCA5, NCOR2, VANGL2, FAM131B, CLEC2D, FOXN2, HERC4, SLC8A1, BEND3, YBEY, BICD1, KLHL18, PFKL,
WBP1, PRKCE, TRIP11, ETV2, GRAMD4, COL9A3, B4GAT1, PIP4P1, FBXO28, ARL4A, ESCO2, ZNF678, DLGAP3, TRAM1L1, NKTR, PABPN1, ROMO1, HAND2, FGFR1, CDK2AP1, CFAP221, BAHCC1, LRRC71, CIAO2A, TMC7,
ARHGAP33, UGGT1, LDHC, IPO8, CACUL1, TSEN54, SNX3, TRBC2, PTPN18, SLC2A4RG, FKBP10, MANEA, TLK1, HOMER2, TZMP1, SETD6, SETD7, PREPL, SNUPN, AGO3, ANTKMT, HNRNPF, ALKBH1, HSPA9, TERF2IP,
KDM6B, ZWILCH, EIF4EBP3, TPP2, KRT7, PSMD12, TM2D2, ATG2A, IGFBP3, PTPN9, CLN8, KLRG2, PDCD11, PTEN, HSBP1, SLC5A5, SMIM35, LY6G6C, MRPS30, EIF4E2, HR, ISY1, TFEB, SYCP1, IMPDH2,
PLD1, TYW2, G3BP1, KLHDC4, LOX, PIH1D2, LIG4, PSMA5, HSPE1, SUCNR1, EBF4, COL8A1, MLC1, HSD17B14, TMSB4X, TYMP, ADAM29, TTC1, DEPTOR, ZNF239, ACBD3, CFAP97, ECD, UXS1, IL10RA,
EPOR, TIGD1, RPE, ZNF680, TCIRG1, SYT7, GHITM, RPS5, ST8SIA4, KDM3A, POLR3GL, ITGA1, WNK3, PRMT7, SCNM1, LARS2, RNF24, TIGAR, SEC22A, ZNF730, ATP6V0E1, YTHDF2, SNRNP48, BIRC6, MARS1,
PRMT2IP, SLC67A2, PMPCB, BBC3, UQCRQ, MPO, TICRR, TSC1, CAPN5, TMEM60, ZNF454, TSPAN19, FGFBP2, GALNT12, SHOC2, NEU1, PIH1D1, FAM110B, BLCAP, WDR38, SUGCT, SUPT5H, RAD51AP1, UBE2L6, RPS6KA5,
VIPAS39, OR10H3, ZNF286B, SAMD11, IKZF4, ANP32E, SLC51B, EMSY, H2AC25, DEMA1, CLCN4, GAPVD1, PRRG2, CHRNA5, TSC22D1, JUP, HFM1, TIMMDC1, HSF2, GLUL, PDSS1, RPA1, PRMT2, PANX2, RPRD2,
OSBP2, SLC5A4, ULBP3, AP3D1, CYB5B, NIT1, CTDSP1, ARHGAP32, DENND1C, DCTPP1, PAF1, ZNF592, GPR27, AACS, BBS12, NAA35, POLR2F, GNL3L, RINL, LMNB1, KCTD6, POFUT1, PPM1F, PRLR, PLLP,
THNSL1, MRE11, PXT1, MCF2L, TPX2, PBDC1, NRARP, HEATR6, CDA, FAM124B, FAM135A, HYAL2, TXLNB, RIPK4, UBE2W, STUB1, TBX2, ZBTB41, IDE, MAP1LC3B, DNAJA3, FSTL3, IFT122, GABPB2, SPRY2,
HMCES, CREB3, XCR1, USP21, RPS26, CCDC30, DDB1, ACOT8, TATDN2, KLHDC9, RNPS1, MAP2K2, SLC48A1, TRIM58, DNAJC19, MMP16, CCDC66, TCHP, TMEM196, APEX2, PTRHD1, EXOC2, ADGRF3, PPAT, SLC7A2,
DYNLRB2, NFX1, ZRANB2, CNOT12, XPO5, WRAP53, NKAIN2, TBX10, CCDC71, MTPN, MAPK7, UBXN2B, PSPC1, MT-ND5, PRPF38B, STK17B, SLC35H1, CNR1, NUP50, ALG14, STARD5, FANCG, AGK, NAPRT, ICAM2,
TCEA1, CYSRT1, FAM156A, MPC2, TRAF3IP2, COIL, APLF, CFAP91, ING5, CIC, NUP153, C1GALT1C1, SHC1, SPACA1, RPS2, PSMD4, TAS1R1, TAGLN2, SLC22A4, PPP2R5D, ZNF622, OSR2, GNB5, ACTR6, ITPA,
WNT5A, PPP1R18, C11orf98, OAS3, GOSR1, TBX1, ANKRD37, PIAS1, SLC67A1, SLC44A2, SLC25A3, H2AC1, GARIN5A, ART5, SPRED2, ZNF586, RNF185, FAM204A, LHFPL5, GAN, RBM4, ASAP2, LRP12, HNRNPA2B1, EMC6,
GCNT2, NDUFC2, ISLR2, CAMK2N1, ZNF597, RPS6KL1, MZT2A, ABCC11, SLC5A6, PGBD2, RBBP6, TRIM2, HOXB1, CCBE1, PDE9A, RNF38, IBA57, MTRF1L, ZNF415, SH3TC1, TMEM115, INAFM2, SATB1, IQCN, MAN1B1,
M1AP, METAP1, FIP1L1, TRIP13, C8orf76, SLC16A6, SCNN1A, EXOC1, LYSMD3, ELP5, TAF10, RPS16, CCDC157, NES, ANXA9, NOL3, DIO2, APPL2, DDX18, PDIA6, MAP1LC3B2, LGALS3BP, SCP2, TSLIG3C, NUDT19,
SLK, MPHOSPH9, KCNN4, LSM6, CNST, DOT1L, HAPSTR1, ZFAND6, GPR148, FAM89A, SLC25A45, OXSM, PEPD, FARSA, DCDC2, CNPY3, ANKFY1, ZNF383, CYB5R1, KXD1, KRABD1, RPL30, E2F7, RPS20, IPO5,
AOC1, ESCO1, ZNF367, POLR3E, CUTC, ATP6V1F, HELQ, LIMS1, RASL11B, YWHAZ, TMIGD2, ALKBH3, NPAS1, GORASP1, ZBED8, PSMC3IP, TRIM4, C2orf92, COX6B1, ZCRB1, PRPF3, TMEM272, PPARD, FBXL16, ELF1,
ADCY3, ZNF708, PRDM16, STAT3, MTFR1L, APOC1, ZC3H11D, ROGDI, GPR50, SKIC3, KDELR1, EGLN1, ITGAE, POLR3F, JRK, TSPAN17, FAM3B, SOX5, BCL2L2, MMACHC, MTIF3, SUMF1, CA13, CUL2, IK,
NADK2, ARHGAP22, KLHL36, CCDC78, ZMAT4, OR10A5, LARP7, KCNQ1, HSPD1, MRPL39, HHAT, ZNF491, NPR1, CHRAC1, SAC3D1, KAZALD1, ZIC5, CPQ, DCAF4L2, HLA-G, ZNF721, RPSA, TMSB10, SRF, GPKOW,
SDAD1, CPSF4, POU3F3, SPSB3, VGF, ZNF473, ZNF444, ARMH4, RAP1GAP2, CETN2, SPNS1, ZNF404, IER2, C11orf24, MTHFR, CHKA, MISFA, SMIM26, SIX4, OXNAD1, TCF7, KARS1, SRSF5, AKR1B1, RBMX2,
HSPG2, TAS2R14, SAMD8, MYO1G, CEP112, F12, PEX7, NFATC2IP, GPATCH4, CKLF-CMTM1, WNT3A, PLSCR3, DDX3X, ADISSP, RELN, LZIC, ZNF25, RSPH1, APRT, STRIP2, SLC41A2, CEP135, DRC10, CGREF1, PSMB3,
BLVRA, ARID1A, GABRB1, PPP1R12B, ZIC3, SMIM1, CREM, SLC37A3, ADAM10, BATF2, KANK1, TMEM263, RCOR3, RNF215, DRD4, OAF, ATP6V0E2, RNF169, EIF3E, RNASE4, C16orf46, KPNA4, SEC61G, DOLK, DUS4L,
RANBP3, LZTS2, TRNP1, ZNF282, CMKLR2, NXPE3, AP1S1, CLGN, AADACL3, SPATA17, LARP1B, OGFOD1, UBTF, STMN1, LIPT1, SERPINB9, DOCK11, TIMM9, UFSP1, LRMDA, IRX2-DT, CBLL1, LBX2, NOL12, HMGB2,
AP1S2, NPC2, NEK9, NUAK1, TBC1D13, BET1L, CHL1, MYO15B, CNTNAP2, DNAJC30, TMC6, MPND, AHCTF1, YWHAH, RAB37, MTNR1A, RHBDD2, DMTN, DCTN6, ANAPC13, RTEL1-TNFRSF6B, ZNF385D, CTTNBP2NL, NCR3LG1, FTL,
SSBP4, BLOC1S5-TXNDC5, STXBP4, RNF25, POLR1B, TRMT9B, FBLN1, SNRPF, SLC1A4, ARFGEF2, CDC34, SLC20A2, WDR59, MPDZ, SYCP2, CUL4A, COPS2, G6PC3, UQCRC2, BECN1, LDAF1, DTD2, CLDN1, IVD, P2RY6,
POU3F2, SGK2, PPP3R1, CALHM6, FBXL4, C17orf113, RAN, SCFD1, COP1, SLC39A3, SCO2, SPINDOC, SP3, F11R, HECW2, SAMD4A, MRPL9, LENG8, GOLT1B, DIDO1, NKAIN1, P3H2, DARS1, POU6F2, RAB27A,
GSPT2, METTL9, TXNRD1, GTPBP4, BPTF, BRD9, UMAD1, ATOX1, NIFK, KHDC1, IGF2R, DMRTA2, ZNF644, CDC73, H2BC9, ARNT2, MSC, BTBD18, EEF1A1, TMED4, PTGES, PIM3, SNTG1, ZNF181, DIPK2A,
ARMCX4, WDR20, ATP5F1E, PTRH2, CCNDBP1, MAST2, TK1, EIF3F, TUBG1, SLC12A9, HAX1, SLC43A3, PEG10, ENO1, TAPBP, CCT7, AK9, PUDP, DNAJC25, TMPPE, ASCC2, GINS4, CENPS, TOPBP1, MCM3AP,
EID2B, CATSPERG, ZNF79, DNASE1L2, STAG2, ATP5MC2, IFNGR2, TMEM198, DENND5B, PCNT, TPH2, LY6G6D, CCDC9, DPY19L4

Transcription factor: SETDB1 (SET domain bifurcated histone lysine methyltransferase 1)
